Phenotype: Eclampsia
Species: Homo sapiens
Database: Human Phenotype Ontology gene annotations
Description: An acute and life-threatening complication of pregnancy, which is characterized by the appearance of tonic-clonic seizures, usually in a patient who had developed pre-eclampsia. Eclampsia includes seizures and coma that happen during pregnancy but are not due to preexisting or organic brain disorders.
Identifier: HP:0100601
Parent terms: is a Toxemia of pregnancy

Genes with this phenotype in their diseases (7):
- CD46 (CD46 molecule): HELLP syndrome (ORPHA:244242, occasional)
- CFH (complement factor H): HELLP syndrome (ORPHA:244242, occasional)
- CFI (complement factor I): HELLP syndrome (ORPHA:244242, occasional)
- HELLPAR (HELLP associated long non-coding RNA): HELLP syndrome (ORPHA:244242, occasional)
- LMNA (lamin A/C): Familial partial lipodystrophy, Dunnigan type (ORPHA:2348, occasional)
- PPARG (peroxisome proliferator activated receptor gamma): PPARG-related familial partial lipodystrophy (ORPHA:79083, occasional)
- STOX1 (storkhead box 1): Preeclampsia/Eclampsia 4 (OMIM:609404)
